Organism: Drosophila melanogaster
Source: Alliance of Genome Resources disease annotations
Evidence codes: IEA electronic annotation

Associated genes (3):
- Afg3l2 (AFG3 like matrix AAA peptidase subunit 2): implicated via orthology, IEA based on AFG3L2 (Hsa)
- Coq4 (Coenzyme Q4): implicated via orthology, IEA based on COQ4 (Hsa)
- elm (ethanol sensitive with low memory): implicated via orthology, IEA based on CHP1 (Hsa)

Further genes annotated to more specific terms (6):
MTPAP unc-104 CG41099 MetRS-m HGTX Syb

Disease: spastic ataxia
A hereditary ataxia that is characterized by early onset of cerebellar ataxia, pyramidal tract signs and peripheral neuropathy.
Identifier: DOID:0050952
Parent terms: is a hereditary ataxia; is a intellectual disability; is a optic atrophy; is a Spinocerebellar Ataxias; is a Muscle Spasticity
Child terms with annotated genes: spastic ataxia 1 (1); spastic ataxia 2 (1); spastic ataxia 3 (1); spastic ataxia 4 (1); spastic ataxia 5 (1); Charlevoix-Saguenay spastic ataxia (1); spastic ataxia 8 (1)
